Gene list: neonatal death
Species: Homo sapiens
Database: Harmonizome dataset HPO Gene-Disease Associations
Description: Death within the first 28 days of life. (Human Phenotype Ontology, HP_0003811)
Link: http://compbio.charite.de/hpoweb/showterm?id=HP:0003811
Set type: phenotype
Association: gene-phenotype associations by mapping disease genes to disease phenotypes
Measurement: association by data aggregation

Genes (14):
GLE1, FAM20C, LBR, ETFDH, FGFR3, FLNB, DSP, ETFA, PKHD1, FOXF1, HSPG2, GLI3, PIP5K1C, ETFB
